# hsa-miR-4664-3p

Organism: Homo sapiens
Source: DIANA-TarBase v9

Targets supported by HITS-CLIP (10):
- CCND1 (cyclin D1)
- CSNK1A1 (casein kinase 1 alpha 1)
- FDFT1 (farnesyl-diphosphate farnesyltransferase 1)
- FHL2 (four and a half LIM domains 2)
- INSIG1 (insulin induced gene 1)
- JAK1 (Janus kinase 1)
- RBM39 (RNA binding motif protein 39)
- RPL13A (ribosomal protein L13a)
- RPL37 (ribosomal protein L37)
- SLC61A1 (solute carrier family 61 member 1)

Targets supported by PAR-CLIP (705):
KAT2A, NRP1, PIP5K1A, SMARCC2, DOCK7, TES, RRP1, RPA1, CRAMP1, ETS2, CEMIP2, DDB1, AP3M1, KDELR1, PXN, PATL1, BSG, MAGI1, SFPQ, UPF1, HTATSF1, CANT1, ASAP1, ALDH18A1, RALGAPB,
PRRC2C, IL1A, CSF1, PUF60, ALAD, SLC25A6, SFN, GSTP1, RPSA, GAPDH, MAPK1IP1L, GLG1, CIRBP, PPP2R1A, RPTOR, DPYSL2, ZNF598, SYNGR2, MTPN, GPHN, FN1, LARP1, BCL9L, ARID1B, KLF6,
STMN1, MMP24, LMTK2, SAMD4A, PTPN1, TLR4, SEC16A, KMT2B, ZDHHC18, CSPG4, SETD1A, PKM, PLK1, DUS3L, SAPCD2, DDA1, KIRREL1, CASC3, PCDHGC3, VPS26B, NCKAP1, MARK3, SEC62, BCAR3, GNL2,
G6PD, EDEM2, RAPH1, CEBPB, IFI6, DSP, HTRA2, SMAD6, CCNY, SQSTM1, RAB11FIP1, USP34, RABL6, CRABP2, ZC3H7B, ARL8A, SF3A2, MRFAP1, TTC7B, EEF1G, AKNA, PPP1R26, ATP2B4, SUPT6H, RUSF1,
PLOD3, AGGF1, STAT6, TAF1C, DGKH, CPOX, ZBED6, NFE2L1, EPS15, ZC3HAV1, DDX21, KIF18B, EEF2, METAP2, EPN1, SRCAP, NISCH, PLPP3, PPP1R18, RASSF1, PRPF8, NADK, LMNB1, WIPF2, ADAR,
KRT18, NUP210, CLUH, EVPL, SFXN3, SLC7A5, NCBP2, LIMCH1, LRP1, TRIM26, CPSF7, HIPK2, MEIOSIN, DENND5A, EIF5, SLC25A11, TLN1, TPBG, H2BC5, CAV1, PPRC1, PLCD3, ZNF609, RBM25, DNMT1,
SRRM1, NQO1, EPN2, PI4KA, BRD2, EFTUD2, KDM6B, NPEPPS, ATP5F1D, CNPY3, YAP1, GIGYF2, NBDY, HNRNPUL1, MYBL2, RPL8, INTS1, SOX4, SAP130, BCL2L1, SF3A1, TPGS2, TRIB3, PNMA1, DPP7,
CKB, SLC2A1, LOXL2, AMOTL1, LAMA3, RBM10, TRAPPC3, GTF2F1, NARS1, AMFR, SAMD4B, AHCYL1, PRPF19, EWSR1, MLXIP, ENSG00000260272, POLR2L, PABPC1, PRKDC, VPS4A, TNPO3, STAT3, APP, GRAMD1B, CREBBP,
NUFIP2, BIRC6, LMNB2, DPP9, FIGNL1, FAM219A, LOC112694756, SIRPA, SLC4A2, KIF1B, GPBP1L1, TM9SF2, ANXA6, ACTR2, PPP1R10, TUBB6, JUP, RUVBL2, AKAP17A, MAP2K2, SRM, ADAM19, BICDL1, DDHD2, DIP2A,
LRP8, USF2, MAVS, PITX1, CNN2, CDK16, CIT, DHX33, PTPN12, MAPK3, XRCC5, PPIF, FBRS, E2F3, SACK1A, PARP16, EIF2S3, YWHAG, MFHAS1, MYO9B, MCL1, UQCRC1, HTT, MYL12B, MYO9A,
RHBDF2, IRS2, PPM1G, LUC7L3, BECN1, CAPRIN1, HOXA3, PITPNM1, CEP78, ZNF142, PSMD1, PEX6, MUC1, FOXM1, POTEE, TRIM8, OGDH, EFNA5, SBNO2, ATN1, PLPPR2, CWC15, AHNAK, UQCRQ, TMEM248,
RSL1D1, TARS1, CTSD, MAX, VPS18, DPM2, HNRNPM, SRRM2, APLP2, MGAM2, SORBS3, WARS1, PNKP, RANGAP1, WNK1, NAV1, RASSF3, SMARCC1, XPO6, MFAP1, ZCRB1, PIMREG, UBE2C, UBB, OAZ2,
HMGXB3, GLIS2, CANX, PRDX2, TACSTD2, WWC1, RAD21, SMIM13, SIN3A, SPTLC1, SSNA1, MTDH, YWHAB, COL6A1, FGFR1OP2, SETD5, MACF1, SDC1, ZFC3H1, PRR12, TTC9C, RPL19, TNRC6B, ETV3, TMEM222,
RPL13, THRAP3, ARNT, MICAL3, FLNA, SLC38A2, KMT2A, FLNB, ANKHD1-EIF4EBP3, MED12, CDC37, SLC38A1, PPP6R3, PRSS23, TOMM34, RAB5C, UBR4, CIC, HDGF, CDC25B, IQSEC1, CACUL1, CHPT1, TJP1, PEDS1-UBE2V1,
CNTNAP1, SGSM2, LMNA, ADD2, PLOD1, PARP1, AFG3L2, EPHA2, P4HB, UTP25, ASH1L, PLEKHM2, MTUS1, C1orf116, MTSS2, ATP10A, SEZ6, EZR, PLSCR3, SLC50A1, CCDC6, TPCN1, SLC10A5, TAF15, TFRC,
E2F4, PPFIA1, B4GALNT1, MLF2, ENSG00000284292, LTBR, ANKRD11, ATP1A1, TRAFD1, EFNB1, CHD3, AP2B1, SF3B3, XRCC6, STARD13, MTCL1, SKI, SNRNP70, CASZ1, SEPHS1, HIF1A, SLC35B2, NFIB, TRNP1, OAS3,
TAPBP, ZBTB4, POLR2A, MRI1, BRPF3, POLR2E, ZFP36L1, ACTN4, SEMA4C, RPRD1B, LSR, KIF1C, EIF4G1, NAA40, AGO2, AHNAK2, PTPRF, HSPG2, MYOF, S100A16, PRRC2B, UBXN6, AKT1, PNN, ANKRD17,
GATAD2B, SMURF1, SETD1B, ITGA3, CBX6, CCAR2, RNPS1, TRAM1, TCF7L2, PTOV1, SIRT2, SCYL1, NXN, PLCB3, LAPTM4A, FOXK1, SYNPO, ZMIZ1, ENSG00000254692, TFAP2A, CCN1, TUBB, THRA, FTL, MDH2,
NUCKS1, MDC1, CDK2AP2, HADHA, TPT1, CALR, LGALS3BP, AAK1, ARHGAP1, SZRD1, DAPK3, MYH9, CNOT3, NAA10, HRAS, HNRNPH3, FBXO28, CLK2, TNC, DYNC1H1, SIPA1L1, EPHX1, BPTF, FAT4, GRINA,
PPP1CB, KMT2D, CEP170B, NR2F2, EIF3B, TRIO, GNA12, CLOCK, AREL1, HECTD1, CELF1, ITPR3, FNDC3B, COX16, WNK2, PIP4P2, RBM12, SF3B1, PLEC, CHD9, SLC35A4, HSP90AA1, ITPRIP, SCAF11, SPTAN1,
RAD54L2, CALU, EIF3C, ATG9A, CBX5, OLFML3, ZZEF1, GCN1, OSBP, HUWE1, YARS1, PNP, PSMD3, SRPRA, SLC9A7, MNT, CAPN1, SCAF1, PSAP, LIF, UBA3, PRNP, POR, KPNA6, C19orf53,
ATP5PB, RPL38, ARF6, NONO, ZFYVE26, NOL7, ISG20L2, SUGP2, TTC7A, TBL1X, KCNQ3, DDOST, TMED5, CABIN1, RPS11, RPF1, PLXNA1, RAB3D, PCBD1, GRSF1, NDUFA11, HERC1, NSD2, CHD4, MINK1,
RAB35, DGKZ, EXOC7, RHEB, DPF2, TMBIM1, GYS1, FURIN, MARVELD1, QPCTL, PSMD2, JPT1, UBAP2L, NOTCH2, CTNNA1, KHSRP, MT-CO1, TNK2, MED13, ATXN2L, SF1, ZDHHC5, GPRC5A, ELK4, C1orf122,
SAP18, EIF1, LLGL1, TACC3, CLTC, PSME2, ZNF512B, MEPCE, CLIP2, TGFBI, SH3RF2, ABCC10, PDIA4, SPEN, RCOR1, MRPL38, RNF213, PDK2, PCBP2, PRRC2A, BRK1, FASTKD5, HIRA, CDK2AP1, ENO1,
PM20D2, PIGT, ZNF22, RNF40, ARHGEF11, TBC1D25, TANC2, NLGN2, ILKAP, CCT3, USP8, SPTBN1, ARID1A, FLII, ZMYM4, BCL2, ARAF, SETD2, PTPN3, ZFP91, TLE1, DUSP16, TCF20, CKAP5, TYMS,
TXNDC5, CCDC9B, OTUD7B, PAF1, ANXA7, LRRC59, CDC25A, MYO18A, ZNF507, PPP1R37, S100A6, SUCO, ACTN1, GBA1, IRF2BP2, BAZ1B, LZTS2, MAP2K7, MET, FAT1, KDM3B, NDUFC2, ZBED4, CEP85, TRAPPC1,
PPP1R9B, TBC1D2, JAG2, PRDM2, RPL28, TULP4, NCOR2, SF3B2, ASXL2, SRGAP2, ABCD3, PCGF3, CD44, STIMATE, HSP90AB1, LUZP1, RPL18A, KHDC4, SPINDOC, ZNF106, DIAPH1, MTCL2, GNPTAB, SLC44A2, RBPMS,
SMG7, TKT, CSNK2A1, SAMM50, ADD1, CRKL, ZNF700, LASP1, DLG5, PGRMC1, MGA, KIAA0930, ZNFX1, SFSWAP, FOSL1, OGT, TOP1, WBP2, SCAMP3, WDR26, MTRNR2L4, FASN, IGF1R, MAP1B, FOSL2,
PDPR, MUC5B, PPP1R7, FOXN2, BLTP2
